Pilocytic astrocytoma
Homo sapiens, Human Phenotype Ontology gene annotations

The most common form of astrocytoma (WHO Grade I) in childhood. These typically have MAPK signaling pathway abnormalities.

Identifier: HP:0033680
Parent terms: is a Astrocytoma

Genes with this phenotype in their diseases (1):
- NF1 (neurofibromin 1): neurofibromatosis type 1 (OMIM:162200, 1/148)
